Prmt5 (protein arginine N-methyltransferase 5)
Mus musculus, ChIP-Atlas target genes

Method: ChIP-seq peaks within 1 kb of the transcription start site, averaged over public experiments; at most 1,000 genes are listed

Genes ranked by mean peak score (10):
Oasl1, Vmn2r4, Asmt, Hspa1b, Ifnz, Trp53, Btg2, Ccne1, Myog, Cdkn1b
